nucleoside transmembrane transporter activity
Xenopus laevis, Gene Ontology annotations

Enables the transfer of a nucleoside, a nucleobase linked to either beta-D-ribofuranose (ribonucleoside) or 2-deoxy-beta-D-ribofuranose, (a deoxyribonucleotide) from one side of a membrane to the other.

Identifier: GO:0005337
Parent terms: is a nucleobase-containing compound transmembrane transporter activity; is a carbohydrate derivative transmembrane transporter activity
Child terms with annotated genes: purine nucleoside transmembrane transporter activity (1); pyrimidine nucleoside transmembrane transporter activity (3)
Aspect: molecular function
Evidence codes: IEA electronic annotation

Genes annotated directly: enables, IEA (7):
- slc28a1.L (solute carrier family 28 member 1 L homeolog)
- slc28a3.L (solute carrier family 28 (concentrative nucleoside transporter), member 3 L homeolog)
- slc29a1.L (solute carrier family 29 member 1 (Augustine blood group) L homeolog)
- slc29a1.S (solute carrier family 29 member 1 (Augustine blood group) S homeolog)
- slc29a2.L (solute carrier family 29 (equilibrative nucleoside transporter), member 2 L homeolog)
- slc29a3.L (solute carrier family 29 (equilibrative nucleoside transporter), member 3 L homeolog)
- slc29a3.S (solute carrier family 29 (equilibrative nucleoside transporter), member 3 S homeolog)

Further genes annotated to more specific terms (1):
- slc25a26.L (solute carrier family 25 (S-adenosylmethionine carrier), member 26 L homeolog)
